# TG(20:1(11Z)/20:3n6/24:1(15Z))

Organism: Homo sapiens
Source: Harmonizome dataset HMDB Metabolites of Enzymes
Set type: metabolite
Association: protein-metabolite associations by manual literature curation
Measurement: association by literature curation

Genes (34):
- LIPE (lipase E, hormone sensitive type)
- CD36 (CD36 molecule (CD36 blood group))
- CPT2 (carnitine palmitoyltransferase 2)
- APOE (apolipoprotein E)
- MOGAT2 (monoacylglycerol O-acyltransferase 2)
- PNLIP (pancreatic lipase)
- PNLIPRP1 (pancreatic lipase related protein 1)
- P4HB (prolyl 4-hydroxylase subunit beta)
- DGAT1 (diacylglycerol O-acyltransferase 1)
- CETP (cholesteryl ester transfer protein)
- LPL (lipoprotein lipase)
- CEL (carboxyl ester lipase)
- PNLIPRP2 (pancreatic lipase related protein 2 (gene/pseudogene))
- CPT1B (carnitine palmitoyltransferase 1B)
- CPT1A (carnitine palmitoyltransferase 1A)
- SLC27A1 (solute carrier family 27 member 1)
- APOB (apolipoprotein B)
- PNPLA4 (patatin like domain 4, phospholipase and triacylglycerol lipase)
- CES1 (carboxylesterase 1)
- MOGAT3 (monoacylglycerol O-acyltransferase 3)
- MGLL (monoglyceride lipase)
- MTTP (microsomal triglyceride transfer protein)
- PNPLA3 (patatin like domain 3, 1-acylglycerol-3-phosphate O-acyltransferase)
- APOA4 (apolipoprotein A4)
- LIPG (lipase G, endothelial type)
- APOC3 (apolipoprotein C3)
- MOGAT1 (monoacylglycerol O-acyltransferase 1)
- LIPF (lipase F, gastric type)
- APOA1 (apolipoprotein A1)
- DGAT2 (diacylglycerol O-acyltransferase 2)
- LIPC (lipase C, hepatic type)
- LIPA (lipase A, lysosomal acid type)
- PLB1 (phospholipase B1)
- APOA5 (apolipoprotein A5)

Link: http://www.hmdb.ca/metabolites/HMDB50645
